toxin resistance: decreased (part 5 of 8)
Saccharomyces cerevisiae S288C, Saccharomyces Genome Database phenotype annotations

The level of resistance to toxins, poisonous compounds that are produced by cells or organisms.

Child terms with annotated genes: toxin resistance: decreased (alamethicin F50) (26); toxin resistance: decreased (Ala-Eth) (53); toxin resistance: decreased (trichothecin) (120)

Genes whose perturbation gives this phenotype, continued:
- RPT1: conditional, systematic mutation set, permissive temperature (22°C) | Aβ42, decreased resistance to the toxicity of Aβ42, a 42 AA aggregate prone proteolytic product of the hum PMID:32054832
- YLF2 (Ylf2p): repressible, systematic mutation set, TDP-43; human RNA-binding protein that forms inclusions and aggregates in ALS disease models PMID:23104007
- ALG3: null, homozygous diploid, systematic mutation set, MUC7 12-mer, a derivative of a human cationic antimicrobial  PMID:23208710; null, homozygous diploid, systematic mutation set, histatin 12-mer, a derivative of a human cationic antimicrob PMID:23208710; null, homozygous diploid, systematic mutation set, lactoferricin amino acids 1-11, a derivative of a human cati PMID:23208710
- YCK1: null, classical genetics, alpha-synuclein PMID:18634833
- PRP22: conditional, systematic mutation set, permissive temperature (22°C) | Aβ42, decreased resistance to the toxicity of Aβ42, a 42 AA aggregate prone proteolytic product of the hum PMID:32054832
- SIW14: null, systematic mutation set, Aβ42, decreased resistance to the toxicity of Aβ42, a 42 AA aggregate prone proteolytic product of the hum PMID:32054832
- SWI6: null, homozygous diploid, systematic mutation set, K. lactis zymocin; complete growth inhibition on exposure to 33% zymocin PMID:19503795
- UTP15: conditional, systematic mutation set, permissive temperature (22°C) | Aβ42, decreased resistance to the toxicity of Aβ42, a 42 AA aggregate prone proteolytic product of the hum PMID:32054832
- SSA2: null, systematic mutation set, Aβ42, decreased resistance to the toxicity of Aβ42, a 42 AA aggregate prone proteolytic product of the hum PMID:32054832
- RPL2B: null, homozygous diploid, systematic mutation set, lactoferricin amino acids 1-11, a derivative of a human cati PMID:23208710
- GTT1: null, systematic mutation set, alpha-synuclein PMID:14657499
- SMP3: repressible, systematic mutation set, TDP-43; human RNA-binding protein that forms inclusions and aggregates in ALS disease models PMID:23104007
- YOR331C: null, homozygous diploid, systematic mutation set, K. lactis zymocin; complete growth inhibition on exposure to 66% zymocin PMID:19503795
- YDR341C: conditional, systematic mutation set, permissive temperature (22°C) | Aβ42, decreased resistance to the toxicity of Aβ42, a 42 AA aggregate prone proteolytic product of the hum PMID:32054832
- VPS1: null, systematic mutation set, Aβ42, decreased resistance to the toxicity of Aβ42, a 42 AA aggregate prone proteolytic product of the hum PMID:32054832
- END3 (End3p): null, homozygous diploid, systematic mutation set, K. lactis zymocin; complete growth inhibition on exposure to 66% zymocin PMID:19503795
- UBC1: null, classical genetics, Htt103Q; Huntingtin protein, exon1 containing 103 polyglutamine repeats PMID:19015277; null, heterozygous diploid, systematic mutation set, histatin 12-mer, a derivative of a human cationic antimicrob PMID:23208710
- SLK19: overexpression, systematic mutation set, α-synuclein, overexpression enhances toxicity of α-syn PMID:28131822
- PCL6: null, classical genetics, HD20Q; Huntingtin protein, exon1 containing 20 polyglutamine repeats PMID:14657499; null, systematic mutation set, HD53Q; Huntingtin protein, exon1 containing 53 polyglutamine repeats PMID:14657499; overexpression, systematic mutation set, TDP-43; human RNA-binding protein that forms inclusions and aggregates in ALS disease models PMID:24336168
- PDC2 (Pdc2p): null, heterozygous diploid, systematic mutation set, histatin 12-mer, a derivative of a human cationic antimicrob PMID:23208710
- KIP2: null, homozygous diploid, systematic mutation set, MUC7 12-mer, a derivative of a human cationic antimicrobial  PMID:23208710; null, homozygous diploid, systematic mutation set, cathelicidin KR20, a derivative of a human cationic antimicr PMID:23208710; null, homozygous diploid, systematic mutation set, lactoferricin amino acids 1-11, a derivative of a human cati PMID:23208710
- SER2: null, homozygous diploid, systematic mutation set, K. lactis zymocin; complete growth inhibition on exposure to 66% zymocin PMID:19503795
- PIN4: null, homozygous diploid, systematic mutation set, K. lactis zymocin; partial growth inhibition on exposure to 66% zymocin; not inhibited by 33% zymoci PMID:19503795; null, systematic mutation set, Aβ42, decreased resistance to the toxicity of Aβ42, a 42 AA aggregate prone proteolytic product of the hum PMID:32054832
- ARL3: null, classical genetics, alpha-synuclein PMID:14657499; null, systematic mutation set, alpha-synuclein PMID:14657499; null, systematic mutation set, Aβ42, decreased resistance to the toxicity of Aβ42, a 42 AA aggregate prone proteolytic product of the hum PMID:32054832
- SWR1 (chromatin-remodeling protein SWR1): null, systematic mutation set, alpha-synuclein PMID:14657499
- YJL120W: null, systematic mutation set, α-synuclein, nonessential gene that, when deleted, leads to extreme sensitivity to low levels of α-syn that would PMID:28131822
- SLH1 (RNA helicase): null, homozygous diploid, systematic mutation set, MUC7 12-mer, a derivative of a human cationic antimicrobial  PMID:23208710; null, homozygous diploid, systematic mutation set, cathelicidin KR20, a derivative of a human cationic antimicr PMID:23208710; null, homozygous diploid, systematic mutation set, lactoferricin amino acids 1-11, a derivative of a human cati PMID:23208710
- HTL1 (Htl1p): null, homozygous diploid, systematic mutation set, K. lactis zymocin; complete growth inhibition on exposure to 66% zymocin PMID:19503795
- SLT2: null, homozygous diploid, systematic mutation set, K. lactis zymocin; complete growth inhibition on exposure to 66% zymocin PMID:19503795; repressible, systematic mutation set, TDP-43; human RNA-binding protein that forms inclusions and aggregates in ALS disease models PMID:23104007; conditional, systematic mutation set, permissive temperature (22°C) | Aβ42, decreased resistance to the toxicity of Aβ42, a 42 AA aggregate prone proteolytic product of the hum PMID:32054832; 1 more
- FMC1 (Fmc1p): null, homozygous diploid, systematic mutation set, MUC7 12-mer, a derivative of a human cationic antimicrobial  PMID:23208710; null, homozygous diploid, systematic mutation set, cathelicidin KR20, a derivative of a human cationic antimicr PMID:23208710; null, homozygous diploid, systematic mutation set, histatin 12-mer, a derivative of a human cationic antimicrob PMID:23208710; 1 more
- PHO13: null, systematic mutation set, alpha-synuclein PMID:14657499
- LIH1: null, classical genetics, HD20Q; Huntingtin protein, exon1 containing 20 polyglutamine repeats PMID:14657499; null, systematic mutation set, HD53Q; Huntingtin protein, exon1 containing 53 polyglutamine repeats PMID:14657499
- TAF7: conditional, systematic mutation set, permissive temperature (22°C) | Aβ42, decreased resistance to the toxicity of Aβ42, a 42 AA aggregate prone proteolytic product of the hum PMID:32054832
- PEX2: null, classical genetics, alpha-synuclein PMID:14657499; null, systematic mutation set, alpha-synuclein PMID:14657499
- KTR3: null, systematic mutation set, Aβ42, decreased resistance to the toxicity of Aβ42, a 42 AA aggregate prone proteolytic product of the hum PMID:32054832
- YOL036W: null, systematic mutation set, Aβ42, decreased resistance to the toxicity of Aβ42, a 42 AA aggregate prone proteolytic product of the hum PMID:32054832
- OST4: null, systematic mutation set, Aβ42, decreased resistance to the toxicity of Aβ42, a 42 AA aggregate prone proteolytic product of the hum PMID:32054832
- PRE9: null, classical genetics, Htt103Q; Huntingtin protein, exon1 containing 103 polyglutamine repeats PMID:19015277; conditional, systematic mutation set, permissive temperature (22°C) | Aβ42, decreased resistance to the toxicity of Aβ42, a 42 AA aggregate prone proteolytic product of the hum PMID:32054832; null, systematic mutation set, Aβ42, decreased resistance to the toxicity of Aβ42, a 42 AA aggregate prone proteolytic product of the hum PMID:32054832; 1 more
- CRN1: null, systematic mutation set, α-synuclein, nonessential gene that, when deleted, leads to extreme sensitivity to low levels of α-syn that would PMID:28131822
- YKE2: conditional, systematic mutation set, permissive temperature (22°C) | Aβ42, decreased resistance to the toxicity of Aβ42, a 42 AA aggregate prone proteolytic product of the hum PMID:32054832
- RIC1: null, systematic mutation set, Aβ42, decreased resistance to the toxicity of Aβ42, a 42 AA aggregate prone proteolytic product of the hum PMID:32054832
- STN1: overexpression, systematic mutation set, α-synuclein, overexpression enhances toxicity of α-syn PMID:28131822
- NPR3: null, homozygous diploid, systematic mutation set, MUC7 12-mer, a derivative of a human cationic antimicrobial  PMID:23208710; null, homozygous diploid, systematic mutation set, lactoferricin amino acids 1-11, a derivative of a human cati PMID:23208710
- CCW12: null, homozygous diploid, systematic mutation set, K. lactis zymocin; complete growth inhibition on exposure to 33% zymocin PMID:19503795; conditional, systematic mutation set, permissive temperature (22°C) | Aβ42, decreased resistance to the toxicity of Aβ42, a 42 AA aggregate prone proteolytic product of the hum PMID:32054832
- YEH2: null, homozygous diploid, systematic mutation set, MUC7 12-mer, a derivative of a human cationic antimicrobial  PMID:23208710
- HEL1: null, systematic mutation set, HD53Q; Huntingtin protein, exon1 containing 53 polyglutamine repeats PMID:14657499
- RPS25A: null, systematic mutation set, α-synuclein, nonessential gene that, when deleted, leads to extreme sensitivity to low levels of α-syn that would PMID:28131822
- HSC82: null, systematic mutation set, α-synuclein, nonessential gene that, when deleted, leads to extreme sensitivity to low levels of α-syn that would PMID:28131822
- YIF1: conditional, systematic mutation set, permissive temperature (22°C) | Aβ42, decreased resistance to the toxicity of Aβ42, a 42 AA aggregate prone proteolytic product of the hum PMID:32054832
- YBL083C: null, systematic mutation set, Aβ42, decreased resistance to the toxicity of Aβ42, a 42 AA aggregate prone proteolytic product of the hum PMID:32054832
- YGL262W: null, systematic mutation set, alpha-synuclein PMID:14657499
- SSN2: null, homozygous diploid, competitive growth, MUC7 12-mer RKSYKCLHKRCR; cationic antimicrobial peptide derived from human salivary mucin PMID:19596888; null, homozygous diploid, systematic mutation set, MUC7 12-mer, a derivative of a human cationic antimicrobial  PMID:23208710; null, homozygous diploid, systematic mutation set, cathelicidin KR20, a derivative of a human cationic antimicr PMID:23208710; 1 more
- TIF34: null, heterozygous diploid, systematic mutation set, MUC7 12-mer, a derivative of a human cationic antimicrobial  PMID:23208710
- PSH1: null, homozygous diploid, systematic mutation set, lactoferricin amino acids 1-11, a derivative of a human cati PMID:23208710
- CDC60: conditional, systematic mutation set, permissive temperature (22°C) | Aβ42, decreased resistance to the toxicity of Aβ42, a 42 AA aggregate prone proteolytic product of the hum PMID:32054832
- TRS23: conditional, systematic mutation set, permissive temperature (22°C) | Aβ42, decreased resistance to the toxicity of Aβ42, a 42 AA aggregate prone proteolytic product of the hum PMID:32054832
- BSC1: null, homozygous diploid, systematic mutation set, cathelicidin KR20, a derivative of a human cationic antimicr PMID:23208710; null, homozygous diploid, systematic mutation set, lactoferricin amino acids 1-11, a derivative of a human cati PMID:23208710
- SWC5: null, homozygous diploid, systematic mutation set, K. lactis zymocin; partial growth inhibition on exposure to 66% zymocin; not inhibited by 33% zymoci PMID:19503795
- CPR2: null, classical genetics, A1PiZ; Z variant of human serum protein alpha1-antitrypsin PMID:24502947
- COG5: null, systematic mutation set, α-synuclein, nonessential gene that, when deleted, leads to extreme sensitivity to low levels of α-syn that would PMID:28131822; overexpression, systematic mutation set, α-synuclein, overexpression enhances toxicity of α-syn PMID:28131822; null, systematic mutation set, Aβ42, decreased resistance to the toxicity of Aβ42, a 42 AA aggregate prone proteolytic product of the hum PMID:32054832
- YGL165C: null, systematic mutation set, alpha-synuclein PMID:14657499
- ROG3: overexpression, systematic mutation set, α-synuclein, overexpression enhances toxicity of α-syn PMID:28131822
- RSP5: conditional, classical genetics, growth in presence of expressed aggregation prone Htt-96Q huntingtin variant PMID:25042851; conditional, systematic mutation set, permissive temperature (22°C) | Aβ42, decreased resistance to the toxicity of Aβ42, a 42 AA aggregate prone proteolytic product of the hum PMID:32054832
- NHX1: null, systematic mutation set, TDP-43; human RNA-binding protein that forms inclusions and aggregates in ALS disease models PMID:23104007
- PIB2: overexpression, systematic mutation set, TDP-43; human RNA-binding protein that forms inclusions and aggregates in ALS disease models PMID:24336168
- MSA1 (Msa1p): overexpression, systematic mutation set, TDP-43; human RNA-binding protein that forms inclusions and aggregates in ALS disease models PMID:24336168
- AST2: null, systematic mutation set, Aβ42, decreased resistance to the toxicity of Aβ42, a 42 AA aggregate prone proteolytic product of the hum PMID:32054832
- RRT12: null, homozygous diploid, competitive growth, MUC7 12-mer RKSYKCLHKRCR; cationic antimicrobial peptide derived from human salivary mucin PMID:19596888; null, homozygous diploid, systematic mutation set, lactoferricin amino acids 1-11, a derivative of a human cati PMID:23208710
- CKA2: null, homozygous diploid, systematic mutation set, cathelicidin KR20, a derivative of a human cationic antimicr PMID:23208710; null, homozygous diploid, systematic mutation set, histatin 12-mer, a derivative of a human cationic antimicrob PMID:23208710; null, homozygous diploid, systematic mutation set, lactoferricin amino acids 1-11, a derivative of a human cati PMID:23208710
- ARG82: null, systematic mutation set, Aβ42, decreased resistance to the toxicity of Aβ42, a 42 AA aggregate prone proteolytic product of the hum PMID:32054832
- YGR054W: null, homozygous diploid, systematic mutation set, MUC7 12-mer, a derivative of a human cationic antimicrobial  PMID:23208710; null, homozygous diploid, systematic mutation set, cathelicidin KR20, a derivative of a human cationic antimicr PMID:23208710
- RBS1: null, homozygous diploid, systematic mutation set, cathelicidin KR20, a derivative of a human cationic antimicr PMID:23208710
- MUB1: null, systematic mutation set, Aβ42, decreased resistance to the toxicity of Aβ42, a 42 AA aggregate prone proteolytic product of the hum PMID:32054832
- RSM25: overexpression, systematic mutation set, α-synuclein, overexpression enhances toxicity of α-syn PMID:28131822
- PRM5 (pheromone-regulated protein PRM5): null, systematic mutation set, HD53Q; Huntingtin protein, exon1 containing 53 polyglutamine repeats PMID:14657499
- OCA4: null, homozygous diploid, systematic mutation set, lactoferricin amino acids 1-11, a derivative of a human cati PMID:23208710
- YME1 (i-AAA protease YME1): null, classical genetics, Aβ42, increased resistance to Aβ42 toxicity, measured as a decrease in the percentage of dead cells or cel PMID:35373908
- MDM31 (Mdm31p): null, homozygous diploid, systematic mutation set, lactoferricin amino acids 1-11, a derivative of a human cati PMID:23208710
- RAD6 (E2 ubiquitin-conjugating protein RAD6): null, classical genetics, Htt103Q; Huntingtin protein, exon1 containing 103 polyglutamine repeats PMID:19015277; null, homozygous diploid, systematic mutation set, K. lactis zymocin; complete growth inhibition on exposure to 33% zymocin PMID:19503795
- DOS2: overexpression, systematic mutation set, α-synuclein, overexpression enhances toxicity of α-syn PMID:28131822
- YMR086C-A: null, systematic mutation set, Aβ42, decreased resistance to the toxicity of Aβ42, a 42 AA aggregate prone proteolytic product of the hum PMID:32054832
- ATG7: null, systematic mutation set, α-synuclein, nonessential gene that, when deleted, leads to extreme sensitivity to low levels of α-syn that would PMID:28131822
- SLX5: null, homozygous diploid, systematic mutation set, K. lactis zymocin; partial growth inhibition on exposure to 66% zymocin; not inhibited by 33% zymoci PMID:19503795; null, classical genetics, Htt103Q, severe growth defect when an aggregation prone exon 1 of huntingtin (Htt) containing 103 glutamine r PMID:30279700
- SIA1: overexpression, systematic mutation set, α-synuclein, overexpression enhances toxicity of α-syn PMID:28131822
- PHO80: null, systematic mutation set, Aβ42, decreased resistance to the toxicity of Aβ42, a 42 AA aggregate prone proteolytic product of the hum PMID:32054832
- SKN7: null, systematic mutation set, Aβ42, decreased resistance to the toxicity of Aβ42, a 42 AA aggregate prone proteolytic product of the hum PMID:32054832
- APC11: conditional, systematic mutation set, permissive temperature (22°C) | Aβ42, decreased resistance to the toxicity of Aβ42, a 42 AA aggregate prone proteolytic product of the hum PMID:32054832
- TIF4631 (translation initiation factor eIF4G): null, systematic mutation set, TDP-43; human RNA-binding protein that forms inclusions and aggregates in ALS disease models PMID:23104007; null, homozygous diploid, systematic mutation set, lactoferricin amino acids 1-11, a derivative of a human cati PMID:23208710
- SPC2: null, systematic mutation set, Aβ42, decreased resistance to the toxicity of Aβ42, a 42 AA aggregate prone proteolytic product of the hum PMID:32054832
- CUE5: null, classical genetics, growth in presence of expressed aggregation prone Htt-96Q huntingtin variant PMID:25042851
- GPI12: conditional, systematic mutation set, permissive temperature (22°C) | Aβ42, decreased resistance to the toxicity of Aβ42, a 42 AA aggregate prone proteolytic product of the hum PMID:32054832
- PAN1: conditional, systematic mutation set, permissive temperature (22°C) | Aβ42, decreased resistance to the toxicity of Aβ42, a 42 AA aggregate prone proteolytic product of the hum PMID:32054832
- SNF6: null, classical genetics, K. lactis zymocin; 45% (v/v) PMID:12242498; null, homozygous diploid, systematic mutation set, K. lactis zymocin; complete growth inhibition on exposure to 33% zymocin PMID:19503795; null, systematic mutation set, α-synuclein, nonessential gene that, when deleted, leads to extreme sensitivity to low levels of α-syn that would PMID:28131822
- ARC18: null, homozygous diploid, systematic mutation set, histatin 12-mer, a derivative of a human cationic antimicrob PMID:23208710
- HAC1: null, classical genetics, Htt103Q; Huntingtin protein, exon1 containing 103 polyglutamine repeats PMID:19015277; conditional, systematic mutation set, permissive temperature (22°C) | Aβ42, decreased resistance to the toxicity of Aβ42, a 42 AA aggregate prone proteolytic product of the hum PMID:32054832; null, systematic mutation set, Aβ42, decreased resistance to the toxicity of Aβ42, a 42 AA aggregate prone proteolytic product of the hum PMID:32054832
- YJL118W (uncharacterized protein): null, systematic mutation set, alpha-synuclein PMID:14657499
- ATG17: null, homozygous diploid, competitive growth, MUC7 12-mer RKSYKCLHKRCR; cationic antimicrobial peptide derived from human salivary mucin PMID:19596888
- MCM21: null, systematic mutation set, Aβ42, decreased resistance to the toxicity of Aβ42, a 42 AA aggregate prone proteolytic product of the hum PMID:32054832
- SLX8: null, classical genetics, Htt103Q, severe growth defect when an aggregation prone exon 1 of huntingtin (Htt) containing 103 glutamine r PMID:30279700
- RAV2: null, homozygous diploid, systematic mutation set, K. lactis zymocin; partial growth inhibition on exposure to 66% zymocin; not inhibited by 33% zymoci PMID:19503795
- GSY2: null, systematic mutation set, α-synuclein, nonessential gene that, when deleted, leads to extreme sensitivity to low levels of α-syn that would PMID:28131822
- YDR215C: null, systematic mutation set, HD53Q; Huntingtin protein, exon1 containing 53 polyglutamine repeats PMID:14657499
- MSY1: null, homozygous diploid, systematic mutation set, K. lactis zymocin; complete growth inhibition on exposure to 33% zymocin PMID:19503795
- SAP30: null, systematic mutation set, α-synuclein, nonessential gene that, when deleted, leads to extreme sensitivity to low levels of α-syn that would PMID:28131822
- AIP1: repressible, systematic mutation set, TDP-43; human RNA-binding protein that forms inclusions and aggregates in ALS disease models PMID:23104007; null, systematic mutation set, α-synuclein, nonessential gene that, when deleted, leads to extreme sensitivity to low levels of α-syn that would PMID:28131822
- NOP6: null, systematic mutation set, α-synuclein, nonessential gene that, when deleted, leads to extreme sensitivity to low levels of α-syn that would PMID:28131822
- IMH1: overexpression, systematic mutation set, α-synuclein, overexpression enhances toxicity of α-syn PMID:28131822
- FUN19: overexpression, systematic mutation set, α-synuclein, overexpression enhances toxicity of α-syn PMID:28131822
- DAM1 (Dam1p): conditional, systematic mutation set, permissive temperature (22°C) | Aβ42, decreased resistance to the toxicity of Aβ42, a 42 AA aggregate prone proteolytic product of the hum PMID:32054832
- SRO7: null, homozygous diploid, systematic mutation set, lactoferricin amino acids 1-11, a derivative of a human cati PMID:23208710; null, systematic mutation set, Aβ42, decreased resistance to the toxicity of Aβ42, a 42 AA aggregate prone proteolytic product of the hum PMID:32054832
- GAS5 (1,3-beta-glucanosyltransferase): null, homozygous diploid, systematic mutation set, lactoferricin amino acids 1-11, a derivative of a human cati PMID:23208710
- IFM1: null, homozygous diploid, systematic mutation set, K. lactis zymocin; complete growth inhibition on exposure to 66% zymocin PMID:19503795
- ALF1: null, homozygous diploid, systematic mutation set, cathelicidin KR20, a derivative of a human cationic antimicr PMID:23208710
- YJR154W: null, systematic mutation set, alpha-synuclein PMID:14657499
- YBR062C: null, systematic mutation set, α-synuclein, nonessential gene that, when deleted, leads to extreme sensitivity to low levels of α-syn that would PMID:28131822; null, systematic mutation set, Aβ42, decreased resistance to the toxicity of Aβ42, a 42 AA aggregate prone proteolytic product of the hum PMID:32054832
- COX6: repressible, systematic mutation set, TDP-43; human RNA-binding protein that forms inclusions and aggregates in ALS disease models PMID:23104007
- MNN2: null, homozygous diploid, systematic mutation set, K. lactis zymocin; complete growth inhibition on exposure to 66% zymocin PMID:19503795; null, systematic mutation set, Aβ42, decreased resistance to the toxicity of Aβ42, a 42 AA aggregate prone proteolytic product of the hum PMID:32054832
- LSC1: null, homozygous diploid, systematic mutation set, cathelicidin KR20, a derivative of a human cationic antimicr PMID:23208710
- TNA1: null, systematic mutation set, alpha-synuclein PMID:14657499
- VPS36: null, homozygous diploid, competitive growth, MUC7 12-mer RKSYKCLHKRCR; cationic antimicrobial peptide derived from human salivary mucin PMID:19596888; null, homozygous diploid, systematic mutation set, MUC7 12-mer, a derivative of a human cationic antimicrobial  PMID:23208710; null, homozygous diploid, systematic mutation set, cathelicidin KR20, a derivative of a human cationic antimicr PMID:23208710; 2 more
- LTV1: null, homozygous diploid, systematic mutation set, lactoferricin amino acids 1-11, a derivative of a human cati PMID:23208710
- HPM1 (protein-histidine N-methyltransferase): null, homozygous diploid, systematic mutation set, MUC7 12-mer, a derivative of a human cationic antimicrobial  PMID:23208710; null, homozygous diploid, systematic mutation set, cathelicidin KR20, a derivative of a human cationic antimicr PMID:23208710; null, homozygous diploid, systematic mutation set, histatin 12-mer, a derivative of a human cationic antimicrob PMID:23208710; 1 more
- AAN1: repressible, systematic mutation set, TDP-43; human RNA-binding protein that forms inclusions and aggregates in ALS disease models PMID:23104007; null, systematic mutation set, α-synuclein, nonessential gene that, when deleted, leads to extreme sensitivity to low levels of α-syn that would PMID:28131822
- SHP1: null, homozygous diploid, systematic mutation set, K. lactis zymocin; complete growth inhibition on exposure to 33% zymocin PMID:19503795
- CAP2: null, homozygous diploid, systematic mutation set, lactoferricin amino acids 1-11, a derivative of a human cati PMID:23208710
- PGM2: null, systematic mutation set, Aβ42, decreased resistance to the toxicity of Aβ42, a 42 AA aggregate prone proteolytic product of the hum PMID:32054832
- KAP95: conditional, systematic mutation set, permissive temperature (22°C) | Aβ42, decreased resistance to the toxicity of Aβ42, a 42 AA aggregate prone proteolytic product of the hum PMID:32054832
- SRB5: null, homozygous diploid, systematic mutation set, K. lactis zymocin; complete growth inhibition on exposure to 33% zymocin PMID:19503795
- IRA1: null, heterozygous diploid, systematic mutation set, histatin 12-mer, a derivative of a human cationic antimicrob PMID:23208710
- VPS52: null, systematic mutation set, alpha-synuclein PMID:14657499; null, homozygous diploid, systematic mutation set, cathelicidin KR20, a derivative of a human cationic antimicr PMID:23208710
- BIG1: conditional, systematic mutation set, permissive temperature (22°C) | Aβ42, decreased resistance to the toxicity of Aβ42, a 42 AA aggregate prone proteolytic product of the hum PMID:32054832
- RPC25 (DNA-directed RNA polymerase III subunit RPC25): conditional, systematic mutation set, permissive temperature (22°C) | Aβ42, decreased resistance to the toxicity of Aβ42, a 42 AA aggregate prone proteolytic product of the hum PMID:32054832
- TIP41 (Tip41p): null, systematic mutation set, Aβ42, decreased resistance to the toxicity of Aβ42, a 42 AA aggregate prone proteolytic product of the hum PMID:32054832
- SPT16: conditional, systematic mutation set, permissive temperature (22°C) | Aβ42, decreased resistance to the toxicity of Aβ42, a 42 AA aggregate prone proteolytic product of the hum PMID:32054832
- YAT1: null, classical genetics, alpha-synuclein PMID:14657499; null, systematic mutation set, alpha-synuclein PMID:14657499
- MAL31: null, systematic mutation set, alpha-synuclein PMID:14657499; null, homozygous diploid, competitive growth, MUC7 12-mer RKSYKCLHKRCR; cationic antimicrobial peptide derived from human salivary mucin PMID:19596888
- DUG2: null, homozygous diploid, systematic mutation set, cathelicidin KR20, a derivative of a human cationic antimicr PMID:23208710; null, homozygous diploid, systematic mutation set, lactoferricin amino acids 1-11, a derivative of a human cati PMID:23208710
- TSL1: null, systematic mutation set, alpha-synuclein PMID:14657499; null, systematic mutation set, α-synuclein, nonessential gene that, when deleted, leads to extreme sensitivity to low levels of α-syn that would PMID:28131822
- CDC33: conditional, systematic mutation set, permissive temperature (22°C) | Aβ42, decreased resistance to the toxicity of Aβ42, a 42 AA aggregate prone proteolytic product of the hum PMID:32054832
- UBC7: null, classical genetics, Htt103Q; Huntingtin protein, exon1 containing 103 polyglutamine repeats PMID:19015277; null, systematic mutation set, Aβ42, decreased resistance to the toxicity of Aβ42, a 42 AA aggregate prone proteolytic product of the hum PMID:32054832
- RPL11B: null, systematic mutation set, Aβ42, decreased resistance to the toxicity of Aβ42, a 42 AA aggregate prone proteolytic product of the hum PMID:32054832
- TFB2: repressible, systematic mutation set, TDP-43; human RNA-binding protein that forms inclusions and aggregates in ALS disease models PMID:23104007
- ATG23: null, systematic mutation set, α-synuclein, nonessential gene that, when deleted, leads to extreme sensitivity to low levels of α-syn that would PMID:28131822
- IZH2: overexpression, classical genetics, tobacco antifungal protein osmotin PMID:15664187
- FMN1: conditional, classical genetics, permissive temperature (22°C) | Aβ42, decreased resistance to the toxicity of Aβ42, a 42 AA aggregate prone proteolytic product of the hum PMID:32054832; conditional, systematic mutation set, permissive temperature (22°C) | Aβ42, decreased resistance to the toxicity of Aβ42, a 42 AA aggregate prone proteolytic product of the hum PMID:32054832
- ENT2: null, homozygous diploid, systematic mutation set, MUC7 12-mer, a derivative of a human cationic antimicrobial  PMID:23208710
- SPT15: conditional, systematic mutation set, permissive temperature (22°C) | Aβ42, decreased resistance to the toxicity of Aβ42, a 42 AA aggregate prone proteolytic product of the hum PMID:32054832
- SRL2: overexpression, systematic mutation set, α-synuclein, overexpression enhances toxicity of α-syn PMID:28131822
- YDL071C: null, systematic mutation set, Aβ42, decreased resistance to the toxicity of Aβ42, a 42 AA aggregate prone proteolytic product of the hum PMID:32054832
- YMR173W-A: null, systematic mutation set, α-synuclein, nonessential gene that, when deleted, leads to extreme sensitivity to low levels of α-syn that would PMID:28131822
